Colon Colo-205 BTO:0000179 P002528-1
Homo sapiens, Enrichr library ProteomicsDB 2020

Set type: proteins with high abundance in a cell line or tissue by mass spectrometry
Resource: https://www.proteomicsdb.org/

Genes (242):
AACS, ABCB6, ABHD11, ACADVL, ACOT7, ACSL5, ADAT1, ADH6, AGR2, AHCY, AHDC1, AIFM2, AKR1C2, AKR1C3, AKR1D1, AKR7A3, ALDH1A1, ALDH3A1, ALG11, ALG5, ANKRD10, ANKRD22, ANXA3, ANXA4, AP1M2,
ARFIP2, ARHGAP26, ARHGAP39, ASPDH, ATIC, ATP10D, ATP11A, ATP12A, BARD1, BCCIP, BCL2L15, BCOR, C9orf43, CALML3, CALR, CANX, CASK, CASZ1, CBFA2T2, CCDC71L, CCT6B, CD68, CHMP4B, CLEC11A, CLN5,
CLYBL, COX5A, COX7B, CRYL1, CS, CSPP1, CSTB, CTNNA1, CYP27A1, DDOST, DHRS3, DNAJA4, DNAJB1, DNAJC3, DSTN, ECH1, EIF2S2, EIF2S3, ENO1, ENTPD5, EPC1, EPCAM, EPHB2, EPS8L3, ERP44,
ESD, ETFA, EVI5, FAAH2, FAAP100, FASTKD3, FBXO11, FCER1G, FERMT1, FKBP4, GALK2, GALNT3, GCLC, GDI2, GFPT1, GLB1L2, GLO1, GMDS, GOT1, GOT2, GPA33, GPI, GPX2, GSS, GTF2IRD1,
HADH, HAT1, HGD, HKDC1, HMGCS2, HSDL2, HSP90AA1, HSP90B1, HSPA12A, HSPA8, HSPD1, HSPH1, HTATIP2, HYOU1, IBA57, IDH1, IDH2, IMPA2, IPO5, IREB2, ITGA6, ITGB4, ITGB8, ITPKA, JMJD7,
KDM6A, KEAP1, KMO, KPNA4, KRT79, LARP6, LASP1, LATS1, LDHA, LGALS4, LMNA, LMTK2, LPCAT1, LRRC58, LRRC59, LYST, MANSC1, MANSC4, MBNL2, MCTP1, MGST2, MIPEP, MPC1, MPP2, MPST,
MSH5, MTCH2, MTG1, MUC13, NAP1L4, NAPRT, NDEL1, NDRG2, NEFM, NUCB2, OSBP, OTUB1, P4HB, PA2G4, PCK1, PCMTD1, PCNA, PDGFRB, PDIA3, PDIA4, PDXDC1, PEPD, PGD, PGK1, PHF12,
PHF21A, PKM, PLS1, PLXNA2, PNMA2, POLI, PPA1, PTGR1, PXMP4, RAB25, RAD23B, RDH10, REEP6, REST, RFK, RGL2, RTN1, RTN3, S100A11, SCP2, SDC1, SDCBP2, SEC61A1, SENP6, SERPINB1,
SIK2, SLC1A5, SLC52A2, SLC67A1, SNX14, SORD, SREBF2, STARD13, STK39, STX3, SUMO2, SUPT6H, SYNE1, SYNGR2, SYNJ2BP, TALDO1, TBCA, TBCC, TBX3, TMCO1, TNRC18, TNRC6C, TPCN1, TPPP3, TRERF1,
TSPAN8, TST, TTC21B, TUBA4A, TUBB4B, TXN, UBE2V1, UGDH, UGT1A6, UGT8, USH1C, USP40, UTS2, VDAC1, VIL1, VMP1, ZBTB2
